# Triacylglyceride Synthesis WP279

Organism: Drosophila melanogaster
Source: FlyEnrichr library WikiPathways 2018
Set type: genes taking part in a curated pathway

Genes (16):
Agps, Gk1, Agpat1, Gpdh1, Mgat1, bmm, CG31871, mdy, Hsl, mino, Agpat3, Gnpat, Agpat4, Gk2, Mgat2, wun
